Organism: Xenopus tropicalis
Source: Alliance of Genome Resources disease annotations
Evidence codes: IEA electronic annotation

Associated genes (1):
- cep135 (centrosomal protein 135kDa): implicated via orthology, IEA based on CEP135 (Hsa)

Disease: primary autosomal recessive microcephaly 8
A primary autosomal recessive microcephaly that has material basis in homozygous or compound heterozygous mutation in the CEP135 gene on chromosome 4q.
Identifier: DOID:0070282
Synonyms: CEP135-RELATED CONDITION; MCPH8
Parent terms: is a autosomal recessive primary microcephaly
